Organism: Homo sapiens
Source: Human Phenotype Ontology gene annotations

Genes with this phenotype in their diseases (1):
- LBR (lamin B receptor): Greenberg dysplasia (OMIM:215140)

Phenotype: Patchy variation in bone mineral density
Patchy (irregular) changes in bone mineral density with patches of bone showing an increased density side to side with patches that are affected by reduction of mineral density. This is sometimes referred to as a moth-eaten appearance on x-rays.
Identifier: HP:0010659
Synonyms: Patchy increased and decreased bone mineral density
Parent terms: is a Reduced bone mineral density; is a Patchy changes of bone mineral density
